Organism: Homo sapiens
Source: Harmonizome
Gene-disease associations sourced from curated repositories, GWAS catalogues, animal models and the scientific literature

ACSL3, CHD7, IRF6, TCOF1, TWIST1 (Congenital Facial Asymmetry)
CTSA, PACC1 (Peripheral Anterior Synechiae)
CASP8 (High Grade Dysplastic Nodule)
NCAM1 (Ureteric Polyp)
AGXT (Vitamin B Deficiency)
HPSE2 (Abnormal Facial Expression)
IFNAR2 (Hepatitis B Virus, Susceptibility To)
CHRM3, GSR, LBR, TSPO (Cervical Auricle (Disorder))
DPYS (Dihydropyrimidinase Deficiency)
CSF2, CXCL10, CXCL8, IL10, IL1A (Ocular Syphilis)
BCL2, EXT1, EXT2, HSPG2, PTHLH, SDC2 (Secondary Peripheral Chondrosarcoma)
MN1 (Deformity Of Facial Bone)
BRCA2, DPYD, EDIL3, FANCD2, PSEN1, TYMS (Dihydropyrimidine Dehydrogenase Deficiency; A purine-pyrimidine metabolic disorder that is an autosomal recessive metabolic disorder in which there is absent or significantly decreased activity of dihydropyrimidine dehydrogenase, an enzyme involved in the metabolism of uracil and thymine. (Human Disease Ontology, DOID_14218))
ALK, EGFR (Metastatic Lung Non-Small Cell Carcinoma)
DDR2, REN, TNFRSF11B (Arterial Fibrosis)
AP4B1, AP4S1, LTA (Quadriplegic Cerebral Palsy)
CYP19A1, FOXC2, HFE (Dysmetabolic Syndrome)
ABCB6 (Cholangiocarcinoma Non-Resectable)
ACCS, ACSS2, PLA2G15 (Organ Surgical Site Infection)
APOE, ATXN3, FAP, LYZ, PTPN13, TTR (Familial Amyloid Neuropathy)
APOE, CYP2D6, CYP2D7, SNCA (Lewy Body Variant Of Alzheimer Disease)
LRP2 (Non-Acidotic Proximal Tubulopathy; A type of proximal renal tubulopathy characterized by resorption defects leading to glycosuria, aminoaciduria, tubular proteinuria, renal hypophosphatemia, and urate tubular hyporeabsorption without bicarbonate loss. (Human Phenotype Ontology, HP_0005574))
AICDA, BCL2, CLEC4D, FH, TP53 (Non-Hodgkin'S Lymphoma Transformed Recurrent)
SQSTM1, SYNJ1 (Vertical Gaze Palsy)
ACAN, SLC25A12 (Hypomyelination, Global Cerebral)
TAB2 (Polyvalvular Heart Disease Syndrome)
CCR7, IL10, S1PR4 (Diversion Colitis)
DPYSL5, IL10 (Autoimmune Neuropathy)
PRKAR1A (Atrial Myxoma, Familial)
AGTR1, MC2R (Adrenal Rest Tumor)

Collection: DisGeNET Gene-Disease Associations
